Organism: Homo sapiens
Source: Harmonizome dataset CTD Gene-Disease Associations
Set type: disease
Association: gene-disease associations by manual literature curation
Measurement: association by literature curation

Genes (44):
PLAT, CASP3, RELA, TP53, TNF, FAS, BCL2, IFNG, CXCL8, ABCB1, IL6, CAT, IGFBP3, BAX, MPO, CASP8, VCAM1, CYP2C19, IL1B, AKT1, CDKN1A, CYP3A4, MAPK3, MAPK1, BCL2L1,
IL10, ICAM1, HMOX1, GSK3B, SCD, CYP3A5, RRM2, PPARG, CCND3, CDKN1B, C3, PARP1, IL2, F2, DDIT3, EGFR, PTEN, FGF2, FASLG

Gene set: Cardiac Tamponade
A pericardial effusion in which fluid accumulates in the pericardium (the sac in which the heart is enclosed) and the pericardial spaces fills up faster than the pericardial sac can stretch. (Human Disease Ontology, DOID_115)
Link: http://ctdbase.org/detail.go?type=disease&acc=MESH:D002305
